Structure: MSaapa
Species: Caenorhabditis elegans
Database: WormBase anatomy annotations
Description: embryonic cell
Identifier: WBbt:0006536
Parent terms: is a embryonic cell

Genes expressed here (5):
- egl-18 (Putative transcription factor egl-18): WBPaper00004833
- elt-6 (Transcription factor elt-6): WBPaper00004833
- hlh-2 (Helix-loop-helix protein hlh-2): WBPaper00002826
- med-1 (GATA-type domain-containing protein): WBPaper00004636
- pha-4 (Defective pharyngeal development protein 4): WBPaper00040986; WBPaper00003134

Genes expressed here: WBPaper00040986 (24):
- isw-1 (Chromatin-remodeling complex ATPase chain isw-1)
- eor-1 (C2H2-type domain-containing protein;Zinc finger protein)
- sdz-38 (C2H2-type domain-containing protein)
- ceh-6 (Homeobox protein ceh-6)
- gadr-1 (pseudo)
- swsn-7 (ARID domain-containing protein;SWI/SNF chromatin remodeling complex subunit swsn-7)
- myrf-2 (Myelin regulatory factor homolog 2, N-terminal)
- tbx-35 (T-box transcription factor tbx-35)
- C25D7.10 (TPT domain-containing protein)
- F16B12.6 (DUF7747 domain-containing protein)
- lin-13 (Zinc finger protein lin-13)
- pes-1 (Forkhead box protein pes-1)
- hmg-1.2 (High mobility group protein 1.2)
- sma-9 (Transcription factor sma-9)
- egl-27 (Egg-laying defective protein 27;GATA-type domain-containing protein)
- mep-1 (MOG interacting and ectopic P-granules protein 1)
- ref-2 (Zinc finger transcription factor ref-2)
- glp-1 (glp-1/Notch intracellular domain)
- dsl-1 (Delta-like protein dsl-1)
- ceh-36 (Homeobox protein ceh-36)
- nfyb-1 (Nuclear transcription factor Y subunit nfyb-1)
- lsy-27 (Zinc finger protein lsy-27)
- T22C8.3 (C2H2-type domain-containing protein)
- moe-3 (CCCH-type zinc finger protein moe-3)
